Organism: Homo sapiens
Source: Harmonizome dataset DISEASES Text-mining Gene-Disease Association Evidence Scores
Set type: disease
Association: gene-disease associations from automated text-mining of biomedical literature
Measurement: association by text-mining

Genes (15):
NTRK3, ETV6, STAT5A, CISH, MUC4, FGFR1, MUC1, CDK4, LALBA, BRCA2, BRCA1, PGR, CDKN2A, CCND1, TG

Gene list: breast secretory carcinoma
